CHST8
Homo sapiens, Enrichr library BioPlex 2017

Set type: proteins that physically interact with the named protein or belong to its complex
Resource: http://bioplex.hms.harvard.edu/

Genes (25):
GALNT12 TMED4 CANX SELENON RBM23 FRAS1 MRS2 JMJD4 FAM3C CLSTN1 TMED9 P3H4 RRP1 CHCHD2 ARL10 GAL3ST1 FBL C1QBP FSTL1 TOR3A TXNDC11 TMED2 B3GALNT2 EDEM2 RBM27
